Structure: thyroid primordium
Species: Danio rerio
Database: Alliance of Genome Resources curated wild-type expression
Description: Portion of tissue part of the pharyngeal endoderm that is fated to become thyroid follicle.
Identifier: ZFA:0001081
Synonyms: thyroid primordia
Parent terms: is a anatomical entity; is a portion of tissue; part of endocrine system
Aspect: zebrafish anatomy

Genes expressed here (18):
- bcl2l1 (BCL2 like 1): (Pharyngula:High-pec, RNA in situ) PMID:21737742; (Pharyngula:Prim-15, RNA in situ) PMID:22537491; 3 more
- ccn1 (cellular communication network factor 1): (Hatching:Long-pec, RNA in situ) PMID:20503371
- ctsba (cathepsin Ba): (Hatching:Long-pec, RNA in situ) PMID:16680726; (Hatching:Long-pec, RNA in situ); 2 more
- duoxa (dual oxidase maturation factor): (Hatching:Long-pec, RNA in situ) PMID:21737742
- foxe1 (forkhead box E1): (Pharyngula:Prim-25, RNA in situ) PMID:25652407; (Pharyngula:Prim-15, RNA in situ) PMID:19488987; 2 more
- hhex (hematopoietically expressed homeobox): (Pharyngula:Prim-25, RNA in situ) PMID:22537491; (Hatching:Long-pec, RNA in situ) PMID:19488987; 2 more
- irs1 (insulin receptor substrate 1): (Hatching:Long-pec, RNA in situ) PMID:29390112
- iyd (iodotyrosine deiodinase): (Pharyngula:Prim-25, RNA in situ) PMID:21737742; (Hatching:Long-pec, RNA in situ) PMID:21737742
- jag1b (jagged canonical Notch ligand 1b): (Hatching:Long-pec, RNA in situ) PMID:23008514
- met (MET proto-oncogene, receptor tyrosine kinase): (Pharyngula:High-pec, RNA in situ); (Hatching:Long-pec, RNA in situ)
- nkx2.4b (NK2 homeobox 4b): (Hatching:Long-pec, RNA in situ) PMID:23008514; (Hatching:Long-pec, RNA in situ) PMID:17611226; 8 more
- pax2a (paired box 2a): (Hatching:Long-pec, RNA in situ) PMID:19488987; (Hatching:Long-pec, RNA in situ) PMID:26478012; 2 more
- pax8 (paired box 8): (Hatching:Long-pec, RNA in situ) PMID:32644242; (Hatching:Long-pec, RNA in situ) PMID:19488987; 1 more
- slc5a5 (solute carrier family 5 member 5): (Pharyngula:High-pec, RNA in situ) PMID:21737742; (Hatching:Long-pec, RNA in situ) PMID:26478012; 3 more
- tg (thyroglobulin): (Pharyngula:Prim-25, RNA in situ) PMID:21737742; (Hatching:Long-pec, RNA in situ) PMID:23851054; 8 more
- tpo (thyroid peroxidase): (Hatching:Long-pec, RNA in situ) PMID:21737742; (Hatching:Long-pec, RNA in situ) PMID:32644242; 1 more
- tshr (thyroid stimulating hormone receptor): (Pharyngula:High-pec, RNA in situ) PMID:21737742; (Hatching:Long-pec, RNA in situ) PMID:21737742
- wwtr1 (WW domain containing transcription regulator 1): (Pharyngula:High-pec, RNA in situ) PMID:26478012; (Hatching:Long-pec, RNA in situ) PMID:26478012
